olfactory receptor activity (GO:0004984)
Caenorhabditis elegans, WormEnrichr library GO Molecular Function AutoRIF Predicted zscore

Set type: genes predicted for the term from their co-expression with genes already linked to it

Genes (200):
clip-1, T28D6.5, C26D10.6, ncx-4, kin-1, rgs-6, ptp-3, tbc-8, apt-9, K05F1.6, ZC443.4, unc-103, sad-1, clh-2, gbb-2, F21D12.3, lgc-39, lim-9, snt-4, unc-13, unc-77, scd-2, marc-5, unc-1, nca-2,
cmk-1, unc-14, tyra-3, cpna-5, kvs-3, pdf-1, cal-4, F20A1.4, shk-1, mec-1, glb-25, rab-3, sem-4, unc-9, kin-29, unc-80, cha-1, pde-4, aex-3, che-12, olrn-1, unc-18, jip-1, acy-1, dgk-3,
npr-2, eat-4, nep-21, egl-21, ubc-17, sul-2, glc-3, pde-1, mfsd-6, frm-3, T12A7.2, glr-5, inx-1, acy-2, gpcp-1, unc-104, lgc-56, mgl-3, nhr-1, twk-43, qui-1, mgl-2, nssp-70, npr-16, kcnl-3,
VM106R.1, rpy-1, egl-8, F57C7.4, dgk-1, nlp-14, tbc-16, cdka-1, kcc-2, dmsr-8, gar-1, F28E10.1, nlp-13, cest-19, cab-1, tom-1, W05F2.7, ida-1, unc-7, F20D6.8, syd-1, rimb-1, trp-1, ckk-1, unc-73,
rhgf-1, nep-11, lge-1, R13H7.2, arcp-1, H10E21.5, frpr-9, trk-1, F32B5.7, gbb-1, daf-37, F10E7.9, C34B4.3, fmil-1, tmc-1, plc-1, glb-24, unc-2, Y9C2UA.1, mec-4, twk-2, prhg-1, twk-17, tmem-132, npr-3,
hif-1, srsy-2, unc-41, Y73F8A.5, unc-36, bug-1, nrsn-1, tax-6, lev-10, ZK265.7, aexr-3, sbt-1, amt-3, shl-1, flp-9, tpa-1, seb-3, kcnl-1, gpr-158, unc-10, camt-1, pghm-1, abts-3, slo-1, pdfr-1,
lite-1, sue-1, trp-2, avr-14, pitp-1, npr-18, madd-4, flp-1, K02F2.5, F54G2.1, unc-43, sipa-1, dgk-5, dmsr-1, rga-6, H01G02.3, ckr-2, ZC581.9, ilcr-1, mpz-1, nlp-8, nep-26, jnk-1, T13H5.1, rbf-1,
dop-5, gar-2, dop-1, egl-2, DH11.5, nrx-1, gpa-3, slo-2, ptl-1, jph-1, W05H12.1, tag-180, sol-1, gpa-7, atln-2, mec-18, unc-79, pll-1, ccb-1, dop-2, C03H5.6, exp-2, unc-25, aat-5, frm-8
